GO term: response to reactive oxygen species
Species: Rattus norvegicus
Database: Gene Ontology annotations
Description: Any process that results in a change in state or activity of a cell or an organism (in terms of movement, secretion, enzyme production, gene expression, etc.) as a result of a reactive oxygen species stimulus. Reactive oxygen species include singlet oxygen, superoxide, and oxygen free radicals.
Identifier: GO:0000302
Synonyms: response to active oxygen species; response to AOS; response to reactive oxidative species; response to reactive oxygen intermediate; response to ROI; response to ROS
Parent terms: is a response to oxidative stress; is a response to oxygen-containing compound
Child terms with annotated genes: response to singlet oxygen (1); response to oxygen radical (24); response to ozone (11); cellular response to reactive oxygen species (189); response to hydrogen peroxide (192)
Aspect: biological process
Evidence codes: IBA biological aspect of ancestor; IDA direct assay; IEA electronic annotation; IEP expression pattern; IMP mutant phenotype; ISO sequence orthology; ISS sequence or structural similarity

Genes annotated directly (15):
- Ppargc1a (PPARG coactivator 1 alpha): involved in, IEP PMID:16916551
- Pjvk (pejvakin): involved in, IEA; ISO
- Foxp3 (forkhead box P3): involved in, ISO
- Rlig1 (RNA 5'-phosphate and 3'-OH ligase 1): involved in, IEA; ISO
- Nox1 (NADPH oxidase 1): involved in, IDA PMID:11832489
- Apod (apolipoprotein D): involved in, ISS; IBA; ISO
- Mmp2 (matrix metallopeptidase 2): involved in, IEA
- Cat (catalase): involved in, IMP PMID:14713308; IEA; ISO
- Serpine1 (serpin family E member 1): involved in, IEP PMID:12719791
- Tra2b (transformer 2 beta): involved in, IEP PMID:7499316
- Aldh3a2 (aldehyde dehydrogenase 3 family, member A2): involved in, IDA PMID:14638678
- Plk3 (polo-like kinase 3): involved in, ISS; IEA; ISO
- Ptk2b (protein tyrosine kinase 2 beta): involved in, IEP PMID:15203192
- Prnp (prion protein): involved in, IMP PMID:39745013
- Prkca (protein kinase C, alpha): involved in, IMP PMID:17905752

Genes annotated directly: involved in, ISS; ISO (6):
- Hif1a (hypoxia inducible factor 1 subunit alpha)
- Coa8 (cytochrome c oxidase assembly factor 8)
- Hyal2 (hyaluronidase 2)
- Gstp1 (glutathione S-transferase pi 1)
- Ptprn (protein tyrosine phosphatase, receptor type, N)
- Hyal1 (hyaluronidase 1)

Genes annotated directly: acts upstream of or within, ISO (7):
- Nudt15 (nudix hydrolase 15)
- Prdx1 (peroxiredoxin 1)
- Sod2 (superoxide dismutase 2)
- Col6a1 (collagen type VI alpha 1 chain)
- Sod1 (superoxide dismutase 1)
- Gpx1 (glutathione peroxidase 1)
- Prdx6 (peroxiredoxin 6)

Further genes annotated to more specific terms (250):
Bnip3, Pex14, Mt3, Aqp1, Mir126a, Pld2, Arpc2, Ercc6, Prdx3, Nptxr, Prkaa1, Btk, Rela, Erbb4, Stat1, Ect2, mt-Nd6, Cpe, Klf4, Nol3, Xdh, Fabp1, Ager, Rps3l1, Mapk7,
Mir103a1, Ccs, Pex12, Rps3, Casp3, Nr4a3, Cyp11a1, Hba-a2, Ucp1, Mir107, Ddit3, Mpo, H19, Pcgf2, Fas, Txnip, Bax, Capn2, Agap3, Plcg1, Mir34a, Hspb1, Ucp3, Nfe2l2, Fosl1,
Trpc6, Cbx8, Tacr1, Cryab, Sirt1, Sod3, Mir21, Slc4a1, Hsp90aa1, Fos, Kat5, Apex1, Mif, Ppif, Ppp2cb, Fn1, Nme8, Bad, Cblb, Nkx2-5, Sirpa, Ppp1r15b, Il6, Col1a1, Capn1,
Scgb1a1, Klf2, Hp, Hba-a1, Cfl1, Sdc1, Adprs, Tnfaip3, Adam9, Pex13, Pcna, mt-Nd5, Atp7a, Ankzf1, Il1b, Zfp580, Gpr37l1, Hmox1, Cryaa, Mb, Park7, Foxo1, Bcl2l1, Lck, Grk2,
Pla2g4a, Casp6, Cst3, Fxn, Stk25, Tp53, Ambp, Il18, Kpna4, Pex10, Apoa4, Mapk9, Ldha, Mmp3, Pdgfra, Becn1, Lig1, Pdk2, Fchsd1, Star, Sirt6, Sphk1, Stat6, Ngf, Hbb-b1,
Cyp2e1, Dicer1, Mir210, Prkcd, Setx, Trpa1, Top2b, Cdkn2a, Trex1, Stat4, Gnao1, Hdac6, Il18rap, Rnf146, Nos3, Tet1, Slc8a1, Il1a, Prdx1l1, Lrrk2, Arg1, Prdx2, Il18bp, Fancc, Ep300,
Lcn2, Dusp1, Pex5, Mapk1, Hsd3b1, Psap, Abl1, Ripk3, Areg, Pex2, Nppa, Map3k5, Ptprk, Ppef2, Src, Xiap, Pdgfrb, Fkbp1b, Ucp2, Eef2, Hspa8, Txnrd2, Ripk1, Tmem132a, Pxn,
Nqo1, Axl, Fyn, Crk, Aifm1, Mapk8, Gja3, Ptpn11, Mdm2, Casp12, F3, Kdm6b, Net1, Map2k4, Gsk3b, Map1lc3a, Klf6, Hspd1, Edn1, Cfh, Glrx2, Oser1, Ern1, Optn, Ppp5c,
Cygb, Zfp277, Dbh, Txn1, Traf6, Rbfox2, Mir103a2, Cyp1b1, Mff, Ube3a, Crygd, Cdk1, Parp1, Mapk13, Anxa1, Hdac2, Rhob, Atm, Muc5ac, Myb, Ngb, Ets1, Ercc6l2, Bcl2, Olr1,
Gpr37, Ada, Atg7, Shc1, Fer, Smpd3, Abcc9, Prdx5, Tpm1, Ezh2, Myh7, Jun, Gata5, Kcna5, Daxx, Plekha1, Trpm2, Ogg1, Mirlet7b, Pdgfd, Romo1, Pdcd10, Hsf1, Bak1, Txndc2
